Gene list: wnt1
Species: Homo sapiens
Database: Harmonizome dataset GeneRIF Biological Term Annotations
Description: wingless-type MMTV integration site family, member 1. The WNT gene family consists of structurally related genes which encode secreted signaling proteins. These proteins have been implicated in oncogenesis and in several developmental processes, including regulation of cell fate and patterning during embryogenesis. This gene is a member of the WNT gene family. It is very conserved in evolution, and the protein encoded by this gene is known to be 98% identical to the mouse Wnt1 protein at the amino acid level. The studies in mouse indicate that the Wnt1 protein functions in the induction of the mesencephalon and cerebellum. This gene was originally considered as a candidate gene for Joubert syndrome, an autosomal recessive disorder with cerebellar hypoplasia as a leading feature. However, further studies suggested that the gene mutations might not have a significant role in Joubert syndrome. This gene is clustered with another family member, WNT10B, in the chromosome 12q13 region. [provided by RefSeq, Jul 2008] (NCBI Entrez Gene Database, 7471)
Set type: biological term
Association: gene-biological term associations from literature-supported statements describing functions of genes
Measurement: association by literature curation

Genes (38):
AXIN1, FBXW7, MIR200B, WNT1, NLK, FASN, WNT5A, GSK3B, RELA, MIR152, ROR2, JAG1, MYB, KRT7, MMP7, MIR34A, CTNNB1, KRT13, BMI1, IGF1, LRP5, CCND1, SOST, SFRP1, LRP6,
NR4A1, APC, MIR21, SMAD4, MIR122, HERPUD1, HOXA9, CDH1, MIR22, ENAH, DKK1, NFKB1, CTNNBIP1
